ventral uterine precursor
Caenorhabditis elegans, WormBase anatomy annotations

Ventral Uterine precursor cell.

Identifier: WBbt:0006780
Parent terms: is a hermaphrodite-specific; is a blast cell; part of gonadal primordium hermaphrodite

Genes expressed here (15):
- C34F6.9 (USP domain-containing protein): WBPaper00041419
- cdc-42 (Cell division control protein 42 homolog): WBPaper00049110
- fos-1 (Transcription factor fos-1): WBPaper00031111
- hlh-2 (Helix-loop-helix protein hlh-2): WBPaper00039950
- lag-1 (Suppressor of hairless protein homolog): WBPaper00042122
- lin-12 (lin-12/Notch intracellular domain): WBPaper00041920; WBPaper00064269
- lin-3 (EGF-like domain-containing protein;Protein lin-3): WBPaper00006370
- lnkn-1 (Protein linkin): WBPaper00046064
- madd-2 (E3 ubiquitin-protein ligase TRIM9): WBPaper00036485
- mom-2 (Protein mom-2): WBPaper00024383
- nhr-67 (Nuclear hormone receptor family member nhr-67): WBPaper00035106; WBPaper00039839
- sdz-12 (Zinc finger protein sdz-12): WBPaper00035549
- sex-1 (Steroid hormone receptor family member cnr14): WBPaper00055608
- unc-62 (Homeobox protein unc-62): WBPaper00042262
- vab-23 (C4H2-type domain-containing protein): WBPaper00040292
